Set: PMC9249923-41467 2022 31385 MOESM7 ESM.xlsx-S4d 1139 apobM DOWN-uniprot Id Human
Species: Homo sapiens
Database: Enrichr library Rummagene signatures
Study: PMC9249923
Set type: gene sets mined from supplementary tables of open-access papers
Resource: https://rummagene.com/

Labelled down (530):
SYT14, CD164, PFDN1, CAPSL, CD151, COL6A6, ALAS2, NDUFB9, PNPO, TRPM3, ACTG1, CFAP126, PRKCB, SPATA4, CBR4, UBC, AMN, CHRNA7, DYNC2LI1, BTBD17, PTPRS, TSPAN5, DCDC2B, MICOS10, CTSA,
CMPK1, CBFB, NME5, FSCN1, SULT1C4, STK33, CFAP100, FLRT1, COL6A3, EEF1A1P5, LMNA, EHMT2, MRPL58, RPL36A, TPH1, TMPRSS2, PPP1R2B, DNM1L, TXN2, SPON1, TSPAN18, CALML5, PARP16, LYRM2, MMP13,
ACTN2, WTIP, FKRP, SLC22A2, EPN1, BRSK2, MRPS10, FHL2, RABL2A, NDUFA12, NCALD, KSR2, ATP2A2, MRPL43, SLC25A10, PLSCR1, HAGH, SLX1A, DAD1, SEC14L4, PRELID3B, NKX2-6, MAP3K3, MYRIP, WDR5,
ADI1, AAMDC, GRIK1, DYNLT1, YAP1, ZNF346, SPCS1, LITAF, EGR3, MRPL27, CFAP52, PTS, FTCD, GALNT10, PDIA2, USP18, MYL9, FLNC, ANKRD45, CETN2, NRG3, MCEE, POU6F1, INSR, GSK3A,
TRPM2, SPAG16, FLNA, MUC2, RNLS, DNAL4, DRD4, LIPA, NWD1, NEDD8, PRODH, CELA1, RPS19, CBY1, POLR2D, CFAP77, EHD1, HSPG2, PELI2, DPP3, SLC28A3, CDK16, ABCC4, DNAJC27, PFDN6,
PDLIM3, RCN1, LMNB2, MRPL20, MORN2, RBM7, GLIPR1, SCGN, NAV2, DNLZ, BEST3, CTSC, ARL3, IQCE, KBTBD2, WSB1, GPATCH4, GALNT1, GAB1, TUBA8, PPP1R3B, CRYL1, GNAQ, RGS17, KCNMA1,
RAB1A, GLT1D1, CAMKMT, GLIPR2, SLC17A7, GCLM, CUBN, SAMHD1, COMMD4, EFHC1, PTPRJ, RTRAF, ATP5MK, FAM47E, SMTN, EGR1, ACAN, YES1, SAXO6, MYL12A, KIAA0319L, NETO1, RNF32, GTF2IRD2, UBE2H,
LOXHD1, AP2S1, QDPR, PCBD2, SMIM20, DPYSL5, CTSL, KMO, NPEPL1, FAM47E-STBD1, CEP19, TMEM38A, PCCA, ANK3, LTA4H, GNG7, ACSF2, STARD10, AK5, CNFN, ZNF593, LMLN, TUBB, THNSL2, PLXNB2,
CFAP61, HSPB2, CRISP2, HIBADH, CHDH, ACTN1, SLC26A5, MIB1, NPDC1, ODC1, FERD3L, ADAMTSL3, NXT1, PTPN13, GUCY1B1, RIDA, CHRFAM7A, RBKS, TSPAN7, TFPI, UNC119B, RIN3, CBX3, PLAC8, GCAT,
XYLB, SPARCL1, ACSS3, SAMD15, MGST3, TAF13, ASIC5, CFAP20, PPP1R2P1, KCNIP4, TPM1, BSPH1, UROS, HMGCS2, MPC1, PHRF1, DPY30, PGK1, INHBE, DCTN2, ANO7, FERMT1, MRNIP, ATP1A3, EIF1B,
NUCB1, GHSR, CTSS, ARL4C, DNASE2B, TMPRSS15, GPR142, HPN, BEST2, DNAI2, NLRC3, SRI, DRC12, BLOC1S2, FANK1, COX7C, MTCH2, CASKIN2, NIT2, PGAM2, GUK1, FTH1, EEF1A1, MMP7, AKIRIN1,
NEK9, RBFOX3, CDO1, SATL1, CLCA4, GRIK4, TLL2, ECT2, DCXR, CCDC97, CEBPZ, RNF34, GRHPR, UBA52, RPL34, NMUR2, ASL, CSNK1G1, GAPDH, RCN2, SLC40A1, CD81, CHRNB3, BCL11A, ERH,
DAZAP2, DNPEP, ENTPD8, SLC16A4, GABRG3, TUBA1B, SSNA1, DYNLT2B, KCND2, TEKT2, BOK, CTSV, LRRC23, SPAG8, FLOT1, UBB, COL1A2, SLC5A3, AURKC, TOB2, TBP, CALML3, ENTPD5, VIM, LIMD2,
CLTA, TUBA1A, TMSB10, SLC38A7, IMPACT, TRAF2, SURF2, PLAU, RSPH4A, TP53BP2, SH3GLB1, PDLIM2, LLPH, CAV3, SLC5A1, COL11A1, PABPC4, SLC25A48, NID2, TPCN2, LIMS1, ANKAR, LDB3, TAAR2, ACTA2,
TRIM65, FBXW11, PCNA, CALB2, PSPH, SUGCT, SULT1C3, PCMT1, PKM, CYP1A1, EBF1, PAPSS2, BIRC3, TRAF3, MACROD2, SYT1, VDAC2, PIM1, FBXL20, RAB5A, ZNF142, CRISPLD2, TUBA1C, CSRP1, GCLC,
PTH1R, ADAMTSL1, PTRH2, DUSP12, PI15, VIL1, MMP28, PACRG, SLC15A1, PRDX6, MPC2, SMPDL3B, APLP2, PAM16, RAB27A, COL2A1, SLC2A1, CRISP1, DNAJC19, TPMT, DNASE2, PPM1K, DYRK2, DYNLT4, GMFB,
ADCY9, SLC8B1, SLX1B, NDUFS7, PSAP, RAP1B, PTPRG, LMF2, TRAF6, GYG1, GTF2IRD2B, MYL12B, HMBS, CALM1, ATPAF2, ADGRL3, DNAJC5, CFL1, TMED2, SLC32A1, GALK1, STYXL1, MSRA, RTN4, TRPM5,
ENO1, PSAT1, TCAF2C, GTF2B, LIMA1, CD82, PI16, STK39, TSTD1, GRN, PLA2G15, ANKRA2, DOK1, COL24A1, BCAT1, FRRS1, NDUFA13, LARP7, RSPH14, APP, TCAF2, PRKACA, PLXNB1, MORN3, ASTL,
NPC2, PTPRB, SPAG6, ETHE1, RPL30, ING5, DYNLL2, AK1, ATP2A1, PTAR1, PRXL2C, SRC, ABT1, PPP1R2, TBATA, COPS8, DUSP19, MRPL55, TAGLN3, ENO3, PDXK, INPPL1, TIMM8B, DRC4, TDG,
PLA2G2A, FGFR2, B3GALT5, SUMF2, TRPA1, SLC43A3, ZCCHC8, RNASET2, IDH3B, ENPP4, TSPAN3, ATP1B1, PTEN, COL7A1, GSTZ1, NDUFV2, DNAI1, SLC13A1, CLCA1, FHL3, SH3BGRL, TEKT3, TUBB4B, MEP1B, CACNA1S,
USP41P, TPI1, UBE2D3, RAP1BL, PGLYRP3, MRC1, PIERCE1, OCRL, P4HA2, HTR1A, ABCB1, ELAVL2, MUC19, APOB, NDUFA7, RABL2B, TMA16, TNKS, ACTB, SLC25A19, MED11, MOCS3, MALSU1, CORO1C, KCNU1,
TCAF1, NEK11, POGK, OSGEPL1, NIPA2
